Organism: Homo sapiens
Source: GenCC gene-disease validity submissions

Genes (1):
- TBC1D2B (TBC1 domain family member 2B): strong (autosomal recessive, Labcorp Genetics (formerly Invitae)) PMID:25363768 PMID:27694994; strong (autosomal recessive, PanelApp Australia) PMID:32623794; strong (autosomal recessive, G2P) PMID:32623794 PMID:36029130

Disease: neurodevelopmental disorder with seizures and gingival overgrowth
Identifier: MONDO:0859148
